Organism: Mus musculus
Source: Alliance of Genome Resources disease annotations
Evidence codes: IEA electronic annotation

Associated genes (1):
- Aimp1 (aminoacyl tRNA synthetase complex-interacting multifunctional protein 1): implicated via orthology, IEA based on AIMP1 (Hsa)

Disease: hypomyelinating leukodystrophy 3
A hypomyelinating leukodystrophy characterized by autosomal recessive inheritance of early infantile onset of global developmental delay, lack of development, lack of speech acquisition, and peripheral spasticity associated with decreased myelination in the central nervous system that has material basis in homozygous mutation in the AIMP1 gene on chromosome 4q24.
Identifier: DOID:0060790
Synonyms: HLD3; leukodystrophy, hypomyelinating, 3; Pelizaeus-Merzbacher-like disease, autosomal recessive, 2; Pelizaeus-Merzbacher-like disease due to AIMP1 mutation; perinatal sudanophilic leukodystrophy
Parent terms: is a autosomal recessive disease; is a hypomyelinating leukodystrophy
